Organism: Bos taurus
Source: Gene Ontology annotations
Aspect: biological process
Evidence codes: IEA electronic annotation; ISS sequence or structural similarity

Genes annotated directly (1):
- VAMP3 (vesicle associated membrane protein 3): involved in, ISS

Genes annotated directly: involved in, IEA (5):
- RAMP3 (receptor activity modifying protein 3)
- SCRIB (scribble planar cell polarity protein)
- SNCA (synuclein alpha)
- INPP5F (inositol polyphosphate-5-phosphatase F)
- POPDC1 (popeye domain cAMP effector 1)

GO term: positive regulation of receptor recycling
Any process that activates or increases the frequency, rate or extent of receptor recycling.
Identifier: GO:0001921
Synonyms: up regulation of receptor recycling; up-regulation of receptor recycling; upregulation of receptor recycling
Parent terms: is a regulation of receptor recycling; is a positive regulation of macromolecule metabolic process; is a positive regulation of signaling
Regulates: positively regulates receptor recycling
